Organism: Homo sapiens
Source: ChEA3 tissue library, osteoblast
Content: genes co-expressed with the factor in samples of this tissue

Co-expressed genes (300):
ATP13A1, PIP5K1C, DGCR2, MAU2, CNOT12, FHIP2B, FBXO31, VPS39, TNRC18, PNPLA6, PGAP3, PLXNB2, TECPR2, TM9SF4, SDF4, ZBTB7A, NADK, BCL6, LRP10, USP20, TMEM115, B3GNT9, SIN3B, EVI5L, PIK3R2,
PPP1R9B, KIRREL1, MRC2, PPP1R3F, NUCB1, ZNF319, TNFRSF1A, MOB3C, MEF2D, VGLL4, ERBB2, SLC35E2B, TBC1D20, MEGF8, NAXD, HDAC7, RAB11FIP3, ZNF746, RUSF1, BRD1, TMEM129, SLC2A10, LZTS2, ZER1, ALG12,
ZFP41, TMEM127, MARVELD1, SLC38A10, ZSWIM8, TMEM79, BSDC1, ARSA, PRICKLE3, UBE3B, TBKBP1, FKRP, URGCP, ZNF517, KDM6B, TOB2, CBX6, SHC1, LEMD2, ZC3H7B, ZNF282, ZNF783, ZDHHC7, LAMB2, TECPR1,
C19orf44, ABHD16A, NUMBL, MIDN, FBH1, KHNYN, RARA, OS9, SETD1B, SLC61A1, CRTC1, MINK1, FAM234A, ZBTB4, AMPD2, SLC26A11, SBNO2, MAVS, MAN2B1, LDB1, LZTR1, MBTPS1, GRAMD4, ZFP36L1, CUEDC1,
GAA, AL513122.2, CIC, BCL9L, FBLN5, DGKQ, NAPRT, LRRC41, ZBTB45, ZNF865, MAN2B2, CD81, SIX5, CACFD1, ADGRA2, IRF2BPL, TTC17, SLC10A3, CRAMP1, NISCH, OSBPL5, RP11-162P23.2, PKD1, AEBP1, TESK1,
ZNF862, HERPUD2, GGT7, CD248, MBD1, CICP14, MTSS2, CDC42BPB, TPCN1, ABCF3, AP5B1, MTHFSD, SGSH, R3HDM2, AHDC1, CNPY4, RP11-958N24.1, STAT6, PRPF40B, WDTC1, CTIF, EVC, TIGD6, ZBTB7B, MXRA8,
TMEM184B, IFT140, RNF44, TOM1L2, PHKA2, CTF1, STK36, ELL, POR, CREBBP, CNNM3, NUDT18, SKI, MGRN1, ZDHHC8, SLC45A1, PLXND1, SSH3, CBARP, DNAJC14, ERMAP, SNX19, ARHGEF10L, D2HGDH, SYVN1,
COL16A1, LRRC14, TMEM80, MTMR3, UPF1, EDA2R, CTDSP2, PTK7, TMEM185A, TTC7A, VASN, TMEM250, SUSD6, PLD3, SLC12A9, MKRN1, CCDC102A, DNMT3A, PNMA8B, PRRC2B, LAMP1, EFS, KCTD21, TMEM140, DGAT1,
MYPOP, AKT2, MKNK2, ZNF362, KDM2A, SLC75A1, TMEM259, MAP3K10, ULK1, CHPF2, TM9SF1, SLC29A3, MNT, ENGASE, SLC7A6OS, DNAAF9, PACS2, AP2A1, GIGYF1, TFE3, IDUA, PLA2G6, MST1, WDR6, ZFP36,
FBRS, PLXNB1, ITPKC, OBSL1, CLDN15, WFS1, KIAA1614, SLC12A4, RP11-1212A22.1, TMEM94, BRD4, TRIM8, PPIL2, TADA2B, ZHX2, TSNARE1, ATP8B2, CBLN3, RANBP10, EIF4G3, ZCCHC2, CTSA, PRR12, ANKRD24, JUNB,
SBF1, WBP1L, TRPV4, ALG2, ABCC10, ZDHHC1, HSD17B1P1, ARHGEF17, AC004951.5, SLC16A5, KMT2D, PHETA1, SNX33, GRINA, DLG5, MPZL1, SLC22A17, NPR2, GAK, STRIP1, SNPH, TNS2, GORASP1, SLC27A3, FBXL12,
JDP2, ARHGEF40, NCSTN, SYNGAP1, EML3, GPR137, CDIPT, NUMA1, DOLK, ZNF446, WWC3, FGD1, RGL1, FASTK, GPR153, GJD3, MGAT1, GLB1, TMEM161A, ZNF516, TMEM248, ZNF696, FBXO46, DMPK, CAPN3

Transcription factor: ZBTB22 (zinc finger and BTB domain containing 22)
